Disease: hypertrophic cardiomyopathy 1
Species: Homo sapiens
Database: Rat Genome Database disease ontology annotations
Description: A familial hypertrophic cardiomyopathy that has material basis in heterozygous mutation in the MYH7 gene on chromosome 14q12.
Identifier: DOID:0110307
Synonyms: ASH; asymmetric septal hypertrophy; cardiomyopathy, familial hypertrophic 1; CARDIOMYOPATHY, HYPERTROPHIC, MIDVENTRICULAR, DIGENIC; CMH; CMH1
Parent terms: is a familial hypertrophic cardiomyopathy
Evidence codes: EXP inferred from experiment; IAGP association of genotype and phenotype; ISS sequence or structural similarity

Genes annotated directly (50):
- VCL (vinculin): IAGP from ClinVar PMID:20474083
- SCN5A (sodium voltage-gated channel alpha subunit 5): IAGP from ClinVar PMID:11823453; IAGP from ClinVar PMID:16199547
- OBSCN (obscurin, cytoskeletal calmodulin and titin-interacting RhoGEF): IAGP from ClinVar PMID:25741868
- CALR3 (calreticulin 3): IAGP from ClinVar PMID:16199547; IAGP from ClinVar PMID:17576681; IAGP from ClinVar PMID:17655857; 5 more
- MYH7 (myosin heavy chain 7): EXP from CTD; IAGP from ClinVar; IAGP from OMIM; 78 more
- PKP2 (plakophilin 2): IAGP from ClinVar PMID:19955750; IAGP from ClinVar PMID:20031617
- MYL2 (myosin light chain 2): IAGP from ClinVar PMID:11102452; IAGP from ClinVar PMID:22260945
- CACNA1C (calcium voltage-gated channel subunit alpha1 C): IAGP from ClinVar PMID:25741868
- MYLK2 (myosin light chain kinase 2): EXP from CTD; IAGP from ClinVar; IAGP from OMIM; 7 more
- MYH6 (myosin heavy chain 6): EXP from CTD; IAGP from ClinVar; IAGP from ClinVar PMID:11815426; 12 more
- LOC114827851: IAGP from ClinVar PMID:25741868
- NEXN (nexilin F-actin binding protein): IAGP from ClinVar; IAGP from ClinVar PMID:25741868
- PRKAG2 (protein kinase AMP-activated non-catalytic subunit gamma 2): IAGP from ClinVar PMID:24033266; IAGP from ClinVar PMID:25741868
- PGAP3 (post-GPI attachment to proteins phospholipase 3): IAGP from ClinVar PMID:25741868
- BAG3 (BAG cochaperone 3): IAGP from ClinVar PMID:25741868
- MYPN (myopalladin): IAGP from ClinVar PMID:25741868
- LOC129999660: IAGP from ClinVar PMID:24033266
- LOC126861896: IAGP from ClinVar PMID:23861362
- JPH2 (junctophilin 2): IAGP from ClinVar
- TAF10 (TATA-box binding protein associated factor 10): IAGP from ClinVar PMID:28492532
- ILK (integrin linked kinase): IAGP from ClinVar PMID:28492532
- ANKRD1 (ankyrin repeat domain 1): IAGP from ClinVar PMID:16199547; IAGP from ClinVar PMID:25741868
- LAMA4 (laminin subunit alpha 4): IAGP from ClinVar PMID:24033266
- LOC114827850: IAGP from ClinVar PMID:08673105
- ACTN2 (actinin alpha 2): IAGP from ClinVar PMID:14567970; IAGP from ClinVar PMID:16199547; IAGP from ClinVar PMID:17576681; 9 more
- LZTR1 (leucine zipper like post translational regulator 1): IAGP from ClinVar PMID:24362817
- LMNA (lamin A/C): IAGP from ClinVar PMID:12057196; IAGP from ClinVar PMID:25741868
- TTN (titin): IAGP from ClinVar PMID:23861362; IAGP from ClinVar PMID:25741868
- TTR (transthyretin): IAGP from ClinVar PMID:1355416
- TNNI3 (troponin I3, cardiac type): IAGP from ClinVar PMID:10806205; IAGP from ClinVar PMID:11735257; IAGP from ClinVar PMID:11815426; 4 more
- CSRP3 (cysteine and glycine rich protein 3): IAGP from ClinVar PMID:12642359; IAGP from ClinVar PMID:16352453; IAGP from ClinVar PMID:18505755; 1 more
- MYBPC3 (myosin binding protein C3): IAGP from ClinVar PMID:11499718; IAGP from ClinVar PMID:11499719; IAGP from ClinVar PMID:12106841; 22 more
- TTN-AS1 (TTN antisense RNA 1): IAGP from ClinVar PMID:23396983
- CAV3 (caveolin 3): EXP from CTD; IAGP from OMIM; IAGP from ClinVar PMID:25741868
- TCAP (titin-cap): IAGP from ClinVar PMID:10655062; IAGP from ClinVar PMID:12507422; IAGP from ClinVar PMID:16911908; 6 more
- JUP (junction plakoglobin): IAGP from ClinVar PMID:21859740
- DSP (desmoplakin): IAGP from ClinVar PMID:23381804; IAGP from ClinVar PMID:25741868
- GLA (galactosidase alpha): IAGP from ClinVar PMID:11668641
- TPM1 (tropomyosin 1): IAGP from ClinVar; IAGP from ClinVar PMID:10400910; IAGP from ClinVar PMID:17576681; 2 more
- RAF1 (Raf-1 proto-oncogene, serine/threonine kinase): IAGP from ClinVar PMID:17603482; IAGP from ClinVar PMID:23321623
- LOC126861897: IAGP from ClinVar PMID:15483641; IAGP from ClinVar PMID:19659763; IAGP from ClinVar PMID:25741868; 1 more
- LDB3 (LIM domain binding 3): IAGP from ClinVar PMID:28492532
- MIR208B (microRNA 208b): IAGP from ClinVar PMID:25741868
- MYL3 (myosin light chain 3): IAGP from ClinVar PMID:12021217; IAGP from ClinVar PMID:16754800; IAGP from ClinVar PMID:22958901; 2 more
- MYH7B (myosin heavy chain 7B): IAGP from ClinVar
- MHRT (myosin heavy chain associated RNA transcript): IAGP from ClinVar PMID:11861413; IAGP from ClinVar PMID:22464770; IAGP from ClinVar PMID:24033266; 2 more
- DSG2 (desmoglein 2): IAGP from ClinVar PMID:21606396
- LOC126861898: IAGP from ClinVar PMID:10521296; IAGP from ClinVar PMID:15358028; IAGP from ClinVar PMID:25741868
- FHL1 (four and a half LIM domains 1): IAGP from ClinVar
- TNNT2 (troponin T2, cardiac type): IAGP from ClinVar PMID:11560853; IAGP from ClinVar PMID:12818575; IAGP from ClinVar PMID:209262; 4 more
